Organism: Homo sapiens
Source: MSigDB 2026.2.Hs, GO biological process

Members (19):
ADIPOQ APOD C1QTNF3 CAMP CD24 CLEC7A GSTP1 HMGB1 IL1B LGALS9 MIR92A1 NR1H4 OAS1 OAS3 SELENOK SOCS5 SYK TRPV4 TWIST1

Gene list: GOBP_MONOCYTE_CHEMOTACTIC_PROTEIN_1_PRODUCTION
monocyte chemotactic protein-1 production
Exact source: GO:0071605
